Compound: Src Kinase Inhibitor I
Species: Homo sapiens
Database: DSigDB
Evidence: kinase inhibitor profiling, RBC panel

Targets (8):
- PTK6 (protein tyrosine kinase 6): -0.04% of control activity at 0.5uM
- LCK (LCK proto-oncogene, Src family tyrosine kinase): 4.72% of control activity at 0.5uM
- ERBB4 (erb-b2 receptor tyrosine kinase 4): 8.79% of control activity at 0.5uM
- BLK (BLK proto-oncogene, Src family tyrosine kinase): 9.95% of control activity at 0.5uM
- FLT3 (fms related receptor tyrosine kinase 3): 3.23% of control activity at 0.5uM
- YES1 (YES proto-oncogene 1, Src family tyrosine kinase): 7.96% of control activity at 0.5uM
- FGR (FGR proto-oncogene, Src family tyrosine kinase): 8.91% of control activity at 0.5uM
- HCK (HCK proto-oncogene, Src family tyrosine kinase): 13.54% of control activity at 0.5uM
